Organism: Homo sapiens
Source: ChEA3, ENCODE ChIP-seq library
Content: genes bound by the factor in one ENCODE ChIP-seq experiment

Putative targets (2097):
TNIP2, CCDC83, SUGT1P3, XPO5, TBX1, PCDHB10, FLRT3, GYG1, NOL7, SHMT2, TAF15, ANKRD39, DAPK3, KDM3B, COX15, MED25, RPL36A, HSPA2, ABCC10, RNF39, GPR37L1, TPPP3, OCRL, ETV1, XYLB,
MDP1, CDKN3, FAM162A, KRI1, POLR2D, ADAMTS1, LPIN3, APOO, ENDOG, UBAC1, PYGO2, ZNF761, AQR, TARS2, HIC1, POLRMT, NFASC, ANP32B, MTARC1, ZNF785, ODAD3, RPGR, RPL36A-HNRNPH2, PRKCQ, MIR3191,
WDR70, ST6GALNAC2, FBXO47, SMPDL3B, PAK6, YME1L1, DPYSL3, MEST, ARIH2, SLC2A1, MYO1B, PSMB7, FGFR4, CCND1, ATAD2B, PCNX1, DAZAP2, ATXN7L1, TUBG1, CELF1, PGLS, RND1, SLIT3, PPP1R14A, MIR197,
MICAL1, TTC39B, STYK1, NUDT17, FRG1, KCTD6, PPP1R37, PARM1, ROM1, ITM2C, DCAF17, NOM1, ZC3HAV1, HECTD2, KIAA0040, EID2, PIGB, IER3, MSL1, RINT1, PALM3, MS4A15, EIF4E2, FBXO6, CASP7,
ERICH6, KAT5, MIR23A, B3GLCT, SEC14L1, ACAT1, TTC5, EPM2A, CISD3, AFF1, NEGR1, MT1DP, FYTTD1, CLTB, TRMT10B, SDC2, BNC2, NMUR1, HCG11, SPEF1, GLB1L3, METAP1, EARS2, EML3, DDX10,
ZC4H2, PTP4A2, MAP4K2, TCHP, PSMD11, ANO6, IBA57, TFAM, GTSE1, BBS5, SCRN2, TMEM184C, PKIG, TUFM, CWF19L2, MYC, LAMTOR5, SGPL1, RAB12, PRPF6, HOMER3, TM2D3, SLC39A14, SLC17A9, TGFBI,
PRKAB2, SLC25A51, MYCBPAP, RAD51D, CNPY2, SNAPC3, TMEM14A, CYP7B1, SERPINI1, TSC2, TOM1L2, ZNF649, FGF7, ZNF343, POFUT1, PCDHGA2, PKNOX2, TUBE1, GGCX, MRPL58, FAM32A, POLR3B, TMED1, MYOF, ZDHHC16,
ZNF530, ERAL1, RAB18, DDX18, MAP3K20, PCDHB13, IGSF9, TMEM106A, KMT2E, TNFRSF14, CNPY1, ADAM17, STAU2, RPIA, STOML1, PCDHGB7, TMBIM1, OMA1, ANKRD20A5P, MLLT11, MRM1, BCAR3, NOB1, CPSF2, NMT2,
FBXO9, HSD3B7, ST13, CUL5, MAMLD1, POLR3E, ROR1, HIBADH, SNORD17, ASNS, ZNF256, ACER2, ASAH1, RPRM, SEMA5B, DHRS13, ZNF282, CCDC63, GRK2, MORF4L2, HMGN3, ZNF337, TMEM51, TBC1D25, DDX47,
LIN7C, FLT3LG, FXR1, TRIM41, BOD1L1, TUBB2A, RFFL, GUSBP1, CAMTA2, HEXIM2, ZC3H12C, ARL2, RGPD8, TMX4, CHMP5, TOMM20, POLR3A, TNFRSF21, PDGFRL, ANKRD52, CES3, MAPK8IP3, CLU, DGKH, POLM,
OXTR, MIR449C, THAP6, ITGB3, RAD54B, CSPP1, MPPED2, CPE, TADA1, DDX46, NEK5, GALNT4, MTMR6, MSRA, ERCC6, DYNLL1, TFAP4, KIZ, MICAL3, DEF6, PPM1K, CBR4, HADHA, MAP2K1, NHLRC1,
ECSIT, DENND6B, PCDHA6, RAB6A, NFS1, ACO1, HECW2, SWAP70, CASP2, PELI1, HM13, CHD9, CD274, SLC25A38, POLR2C, HOOK2, EDN1, IFITM2, TONSL, PCDHB7, SCNM1, NAPB, WDR27, LIMK2, CRYBB2P1,
RRS1, MRPS2, MDC1, RPSA, GPR156, LATS2, NCEH1, SH3RF1, NTRK2, MAP7, CIAO3, ATMIN, RIMS1, CNIH1, MB, THUMPD3, CARM1, REEP5, SRGAP3, MMACHC, SH3PXD2A, SNHG11, UNC13B, EIF4EBP3, PTPN9,
CYB5A, TMBIM4, C1S, CFAP58, IZUMO4, APBB1IP, RADIL, ACTL8, PCDHA3, IVNS1ABP, AP4E1, ZNF829, HS1BP3, PRKAG1, BCL2L12, CITED2, TRIM61, MIR138-1, MYSM1, PLCB3, GUSBP4, AARS2, SLC61A1, HSD17B6, NCKAP1,
PTGER1, RRP1, BDH2, DDOST, NABP2, GSS, RPS28, GAPVD1, SLC9A8, EXD1, KCTD19, TMEM223, PANK2, ACYP2, SLC27A2, TBC1D9B, COL6A4P1, ZNF260, ZBBX, CSTF3, TAMM41, CDCA8, NDUFV1, IGF1R, TPM1,
ZNF362, RSAD1, ACKR3, NDUFB1, PRAME, DCTN1, TEX261, SLC26A6, B4GALNT1, GAB1, BTBD17, MEAF6, P4HA1, MRPS31, TNFRSF10B, KRTAP1-1, QRICH1, NCBP2, TGFA, LIN9, B3GALNT2, TAFA2, ZNF398, FNDC1, MTHFD1L,
PAIP2, MZT2A, CAB39, ESD, IFFO1, RAD1, CGB2, NDUFC2-KCTD14, PGAM1, POLE3, SOAT1, AMN1, ZNHIT1, PLPP3, ACBD6, RPS3A, ZPR1, KHDC4, STEAP2, NOCT, GDPD1, STAG3L4, HSPA4L, ANXA2P2, GALNT11,
TIMM8B, KRTCAP2, ZBTB45, SPAST, RHOT1, DDX20, ACOT11, SAE1, KIF27, NDRG1, RRP8, ADAM32, MYH7B, PHTF2, NDUFA6, POM121, CRTC3, FTSJ3, PRDM5, NAA20, TIGD1, COL6A2, RNF146, TLR10, TMEM120A,
KCNK5, SLC30A5, COMMD8, ISOC1, ZC3H7A, ANAPC2, PCDHA10, ZNF607, PPP4R2, STAMBPL1, YTHDC2, PODNL1, JADE1, PPIH, SLC25A22, PIK3IP1, MAP2, LRRC59, IRF9, HIVEP2, PPP1R12A, SLC37A4, SLC25A32, GSTP1, CPEB3,
RP9, RPL36, VPS36, ADCYAP1, CDKN2A, TRAF6, LCN10, KMT2E-AS1, ZNF3, TRIM47, WDR5B, MELTF-AS1, SMARCC2, MND1, SNORA17A, TLCD5, SHTN1, GOLM1, MIS18BP1, SNORD111B, HADHB, PRDX5, LRRTM3, GABPB2, SCN2A,
ZNF783, ALKBH8, BAZ1B, PRICKLE2, CXCL3, PTPRE, HNRNPU, TUBGCP5, NUDT3, JAK2, FBXW5, IGFBP5, ANKRD6, CDC50CP, TYSND1, ATP10D, CCDC7, LUC7L2, SOCS5, COQ2, TCN2, FASN, TK1, MRPL34, SPATS2L,
KNL1, ZNF565, MAN2C1, ERAP1, CAV1, PSMD6, ANGPTL2, IRAK2, ITGA10, MIR1915, STARD3, CDC42BPG, PXDC1, KRT20, BRD7, SCN3A, CLP1, XPR1, FXR2, DENND4B, HEATR5A, SETDB1, AADAT, MDM2, LIX1,
DECR1, ENTPD4, BIK, ODAD1, ZNF354A, RBM34, NEK10, OSGEPL1, DIAPH2, OPA1, SNRPE, KIF26B, N4BP2, CDS2, TBX21, MED12L, KDELR1, DEF8, SIKE1, FAM66D, HMOX1, PAICS, TGFBR2, PF4V1, UNC5B,
ACOT13, CADM1, ATN1, EP300, ZNF346, EXTL3, HMGB3P1, AFMID, DNMT3A, MBTPS2, ZNF212, ZSWIM8, RPL5, OTUD3, PRICKLE3, MIPEP, TP53I11, TFPI, FHIP2B, TMEM150A, PCDHB2, PFDN4, RTN4R, PKN2, UBA6-DT,
CCZ1B, SNORD50A, COPS2, SLC25A48, VPS18, BACE1, TLCD1, ZNF781, MED17, NIPSNAP2, ERLIN2, PCDHB18P, RUFY2, MME, SDF2L1, ZC3H13, GMFB, SELENOT, NRG2, ROR2, THSD1P1, PIERCE2, ALKBH5, TMEM18, NSMCE1,
CSDE1, RELT, SCAF8, MUS81, SLC25A5-AS1, MIR152, B3GALT4, BORCS5, PGM2, NDUFA7, RBPJL, ABHD12, RNLS, FRA10AC1, NEDD4, COL8A2, NUP50, ZNF180, WDFY2, GSTM4, ENOSF1, POMT2, RBM48, ANKRD46, AQP3,
NRTN, MED11, RNF7, GGNBP1, DOP1A, JMY, GATAD1, IARS1, ZNF280C, SMYD3, BLM, HMBOX1, MTMR9, ADAP1, EHD1, EIF2B4, NUDT22, ABR, ULK2, CARD8, SCNN1G, MCFD2, ALDH5A1, CGRRF1, NUP107,
FANCL, SDC1, PARVA, CREM, EIF2AK3, RNF216, RAB3IP, STAM2, HGF, TOMM6, GUCY2EP, SLC25A18, NLRX1, VEZT, CD80, ZNF417, TMC7, SLC14A2, PTPN18, MECR, MMP10, GOSR1, AGAP2-AS1, ARHGAP22, RIDA,
CSF1, ZNF219, SPEF2, ECI1, MOGS, NDUFC2, LPGAT1, MOB3B, SACK1D, ASB8, FAM225B, MAT2B, SMTNL2, TTLL1, GNPDA1, TMEM131L, FRG1BP, THAP2, ZNF554, RBBP9, KCTD12, ROMO1, PCDHA13, NKIRAS1, PDCD11,
RAB24, MNAT1, NCOR1, PPIF, ZFP36L1, B4GALT3, CIDEB, MFSD11, CDC37L1, MKNK1, ALG5, TSLIG3C, PINK1, NKX2-6, GUK1, TPD52L1, NDUFB11, MIR22, NOC3L, DPH7, ZNF34, PIGC, ID2, FAF2, PLEKHG4,
P2RX4, FAM8A1, BPGM, FBXO42, ALCAM, AKAP1, PLEKHJ1, VPS8, SV2B, TCTN3, H1-1, TAF13, NAA80, RABGGTA, PABPC4, PCDHGC3, INSYN2B, FBXO4, HOXC10, NFKBIL1, PKN3, NFKBIA, LAMA3, PPAT, FNTB,
ESR1, CDKN2C, MED28, SCO2, TXNRD1, IFI35, AGFG1, CLNS1A, PIGH, SNAPC5, IPO9, PFKFB2, NEURL3, RMDN1, RPS15, PDGFD, RHOJ, ZNF600, TEN1-CDK3, MTDH, CORO1C, LMNB1, VDR, CCDC163, TGM2,
ERBB3, CDC73, DET1, NBPF10, PSMD5, DCC, TOMM20L, USP2, RNASE8, XTBD1, SCO1, KLF7, BOLA3, THAP8, RPL39L, SYS1-DBNDD2, IFT38, GALT, NOXA1, BRF2, KITLG, FSD1L, GRIK4, LMBR1L, ANKH,
TAF1B, PRPSAP1, ST6GALNAC5, STX3, SLC13A5, TSSK3, FCHO2, GNPTAB, PARK7, TTLL4, NSL1, FAM199X, PDZD9, ATP6V0B, ARPC1A, TRIB3, UBE2N, POLR3GL, COQ10B, SF3A3, DHX8, RNF224, PRIMPOL, MAU2, R3HCC1,
NMB, PXMP4, TOMM7, PHAX, ZNF416, SNAPIN, CSTF2, ZFAND6, LENG1, TSC22D3, HEBP2, UBAP1, SVIP, VPS13C, ISG20, BCAS4, NR4A3, PDS5B, RNF150, CDK17, HARS2, PPP6C, MCM10, FRMD6-AS1, FRY,
HEATR6, CLCF1, TPR, BAK1, RASL11B, SYS1, ERMP1, OSBP2, RIT1, AHCY, PCDHB8, WARS2, UBE2L6, DIRC3, AP2A2, IFI27L2, GPSM2, CDH2, BRIX1, ASF1A, CASP3, TRAPPC5, TTPAL, GAA, SH3GL1,
POU2F1, EIF5B, DRC2, C2CD3, SMPD2, RASA1, SHC4, HSD17B11, RND3, SIRT4, RORA, PLPP6, DPEP3, BRAT1, EXD3, LXN, YDJC, RIOK1, FAM131C, HAUS6, SLC44A3, TMEM272, ABCB7, FAM47E-STBD1, TSPAN6,
TMEM97, ATP6V0E2, PDSS2, MIEN1, NCOA4, SNAR-G1, PRPF18, SPATA20, CHD1L, FBXL8, MIR1322, MATK, CAMK2D, ZBED11, CEP120, WIPF2, PXYLP1, POLR2J4, H4C5, SCG2, RNF135, ZNF674, TMTC4, SAT1, CDC25B,
TMEM242, EEF2K, DUSP18, PLOD3, APBB1, H3C2, RPL23A, YLPM1, MYO18A, FITM2, FAM171A2, ARSK, SRM, MED23, BIRC2, ZNF772, IMPDH2, ARPC3, OLFML3, IL1RAP, SLC36A1, HBEGF, PRELP, CA13, CCDC90B,
RUVBL2, FDX1, VPS37D, H4C4, ST3GAL5, CALCRL, NXN, HDAC11, ABCA17P, PIN1, CYP51A1, PCDHB12, DCLRE1B, SPOCD1, NAPEPLD, PLXNB3, NOL9, SNX2, FRS3, GTF2H2C_2, MIR155HG, FXYD7, ZNF843, UTP6, F10,
LSM11, PACC1, CLOCK, UTP23, UTP25, NSMCE4A, TBPL1, STEAP1B, UBE3D, UBE2Z, ODF2L, TMED3, HEXB, MPI, GOLPH3L, MELTF, ZNF815P, CREG2, CAMK4, ALDH7A1, LMNB2, ABCE1, PSMD8, AMFR, PTPRM,
ZDHHC6, FAF1, TICAM1, ZNF585A, ATP6V1G1, MIR330, ACBD7, TOR2A, EEF1AKMT2, GTPBP8, NXPH3, LBX2, DYNLT2, BNIP1, PSMC3IP, KIFAP3, RNF123, PTPRK, CALB2, UQCRC1, ANKRD44, CEP135, LRIF1, C1RL, RIGI,
ZMYM6, UBXN4, UBASH3B, ZFAND4, ILF2, NBN, DENR, GBA1LP, MTCH2, TNS1, GSTA4, UBOX5, MESTIT1, CEBPA, TIPARP, ARB2A, CREB3L4, NCKIPSD, DOCK6, POLR1F, TFPI2, DEFB123, SLC60A2, CCDC149, TSEN2,
LAMB2, SLAIN2, PES1, RGPD5, ENOX1, DNAJC11, MARCHF7, STAG2, RUSC2, ASNSD1, SUMF2, PRRC2C, LINC00466, FAM225A, EIF1B, TTC7B, FHIP2A, TRPT1, CCDC59, MMAA, ZDHHC1, NQO2, SHOC2, ITPK1, KCNT1,
CASP10, PPT1, ZNF746, ZRANB2, PRDX3, PNPLA4, GPRC5A, STAG1, SLC35A1, RHCG, EXT2, COG8, NELFA, PBLD, YTHDF2, KIF21A, BARX2, SORL1, MIF4GD, MTMR9LP, COMMD6, SLC4A2, TRAPPC11, ATP6V0D1, ALG6,
COG2, FXN, NID1, EXOSC1, RCAN2, FGD6, UBR3, RPS4X, ANKRD2, NFE2, DDX6, SLC38A11, DDHD2, TMEM219, VIRMA, TSSK6, CCDC88A, EIF2S1, SRRT, HAUS7, COMTD1, KLHDC2, MREG, PXN, ZNF75A,
MINDY2, WLS, HLCS, CCT2, EDAR, POLR2H, SNX3, MAP4K4, SOX13, RSBN1, BIRC3, ZNF140, SPECC1, LRRC15, TDRKH, RWDD4, CCDC142, CETN4P, PPM1F, EP400, TIGD4, RBM19, ARL2-SNX15, JDP2, CYB561D1,
SNORD52, EPS8, MRPL17, CALHM5, SLC37A2, SMCP, EIF2D, PIH1D2, GAMT, CENPF, UBAC2, ATF2, RPL29, ARMC10, BICRA, FYN, KIF20B, ALAD, ZNF114, SLC19A2, TRIM59, ULBP1, DHRS7, NFU1, RNF216P1,
HIF1AN, COG3, SRSF10, IWS1, ECHDC2, TLR6, FAM66B, ALG13, APBB2, SIDT1, QDPR, RP9P, THYN1, GDE1, ZNF814, EI24, CAVIN2, LMBRD1, PFDN5, ZCCHC8, POLR2F, GTF2I, DLD, CEP57L1, NADK2,
FLNB, PRKAB1, PDGFRB, STXBP3, RSL24D1, GEMIN4, EPHA1, TBL2, REXO2, TOR1AIP2, AGO1, CYB5B, TUBGCP6, EXOSC3, GFM1, LYPLAL1, RWDD3, GSTZ1, UBR2, UNC79, DDX52, MGAT2, AGBL3, LINC00254, NOMO1,
TP53, CEMIP2, PLEKHH3, TAF1C, DTD1, MRGPRF, PTP4A1, MAP6D1, ARID5A, SULF2, RHOC, GTF2H2C, STX16, HMSD, GMPS, AHCYL1, POLDIP3, PCDHAC1, PEX1, VPS4A, ELMOD1, ANXA7, ABCA2, FUZ, ARF6,
SRBD1, CASTOR3P, USP4, PLRG1, RAPGEF3, GALNT16, ATG16L1, GOT2, CFAP52, SLC19A1, NDUFAB1, PRMT7, SNX16, ZEB2, ZNF589, DCUN1D4, KHDC1, KCNH1, NTHL1, ZNF638, RBM10, PCDHA7, ABCD4, REPS1, LMO1,
RSF1, NDUFB3, SNU13, TRAM1, CDKN2B-AS1, PARL, IGF1, KIF9-AS1, RPL22L1, SNX19, COIL, UBE2Q2P1, SPOCK1, HARS1, ZNF767P, MOB3A, ARL8B, SCAMP1, SCAP, KAT6B, RBPJ, HSPH1, NDC1, ZC3H10, AKR1B1,
TSNAXIP1, PAG1, SLC35B4, MIR100HG, SLC25A44, DYNC2H1, PAFAH2, PPOX, HOXD10, ZC3H7B, MTFMT, ECE2, CLXN, SSBP1, PLEKHA8P1, NCOA3, FAM171B, ARSA, SCAI, SLC31A2, SNORA52, CRLF3, ZNF25, VTI1A, COQ10A,
PRDM1, FIBCD1, LAMC3, MRPS33, PIGO, CAPZA2, TRIM14, ELL, ABCD2, STEAP1, TMEM134, ABLIM3, PCDHGA11, ADCK5, RPLP0, CLCN3, LINC00482, SNX17, NUCB1, HYOU1, DLC1, ABHD8, MIR4322, PPP1CB, PRPF40B,
RPP14, SNORD1C, HPD, RGS9, TMEM107, COXFA4L2, BANK1, BRMS1, TPST1, U2AF1, VPS25, ADSS2, EPRS1, LOH12CR2, ZNHIT6, SLC67A2, CHEK2, MKNK2, MYO5A, SLC16A1, RPL26, IL6R, FGFBP2, HMGN4, PPP4R3B,
LRRC4C, MIR636, IRAG1-AS1, PIH1D1, RHBDD2, MRPL38, ZNF22, KHK, TOM1, LINC00240, SETD1A, EMP2, SLC9A5, SETBP1, ZNF525, C1R, PCDHA8, TMCO1, SPOPL, TWSG1, ANTXR1, MALAT1, GGACT, CCR1, NIP7,
BCL2L1, SYNM, HINT3, GPCPD1, RPL26L1, SYNRG, CTPS1, THOC5, FASTKD5, RAB11A, TDG, ZDHHC18, FANCA, RTN3, C2CD4A, ABHD3, NOP10, TMT1B, MAML2, IRAK4, CELF5, ZNF620, PIGU, NAAA, PRR14,
KIAA1191, MAP3K5, ZNF594, SRGAP1, OS9, SREK1IP1, DPY19L1, ARCN1, LRRC20, SRF, TMEM44, USF3, GGT7, SLC35B2, RGS20, PIP5K1C, TRAF1, USP53, MIR130A, PCDHGA12, NUP205, PARP1, SAMHD1, METTL14, PSMB5,
HTR7, SNHG7, KLHDC9, MB21D2, ESS2, ZCCHC4, TMED8, DGAT1, GLTP, MAPKBP1, TLR1, F5, RPL11, NARS1, SNAR-G2, FBXL7, PHKG1, PPA2, INPP5F, ZNF697, TBC1D20, TIMCC, RUBCN, SYCE3, RALGAPA1,
TOMM22, PRELID1, PRIM1, NHEJ1, PPARD, SARAF, ERCC5, NDUFAF4, LYSMD1, ATXN3, INSIG2, SGK1, DAB2, VGLL2, PDE4A, PIGF, SPRYD7, PHF7, CGB1, CPNE4, LYRM2, SPRYD4, NAE1, RPL10A, CNNM3,
CPAP, GAL3ST4, TOX4, ZNF568, NIBAN2, SLC2A11, SUFU, GYS1, HCG25, TMEM208, PCDHGB2, RTL5, ITGA1, HDDC3, ETS2, CAGE1, STAT1, SRXN1, UBR7, FADS1, MBD2, PCNA, TGOLN2, SLC6A15, POLH,
WWOX, LTBR, KDM1A, ATP7A, ATM, SEC62, AAAS, CNN3, TRIP4, NDUFB7, DPP9, CHN1, COPS4, KCTD18, CLGN, ATOX1, INKA2, ADPRS, DNLZ, EHD2, MCM3AP-AS1, HTR1E, FUCA1, GUCY1B1, SCARNA2,
TSPAN16, LRRC8C-DT, CFAP251, LRRC8C, ZNF691, LRRC71, METTL2B, RFK, ANAPC7, RBM47, LRRC42, RNF152, AAMP, SLC48A1, DGKD, EHD3, AOX1, EXOG, ANKRD18DP, SH3BGRL3, ZNF765, FBXL13, CALR3, RCHY1, ALG10,
ARMC5, NDUFB10, GPAT4, BLOC1S2, TLN1, KLHL3, SLC22A17, ATP6V1D, ZNF548, ARL4A, CRBN, CDC123, IFT46, BMP1, STARD10, RSPO2, EMID1, ZNF266, LAMA2, SOCS2, TMC5, SPRED2, SMARCD1, TYW3, FBXO34,
PSMG2, CCDC6, SLMAP, MRPS21, SCAF11, PPP2CB, PMS2P3, UBE2D1, BBS12, ZNF786, ASB6, EML5, VPS72, BTBD18, KCNJ6, GJC3, IGBP1, SNX18, BBS10, ARPP19, PUS7L, CD8A, ATP5PO, ZNF384, KY,
ICE2, HSBP1L1, TRO, GHITM, TRPM7, MCM3, STK4, TBC1D19, POFUT3, LRRC36, TRPC4AP, MYH10, MTFP1, SLC25A4, KIF22, SEPTIN2, PCDHA2, MARCHF5, CSRNP3, ZNF468, NME1-NME2, STX4, MAPK1IP1L, SGCE, MORN4,
RFESD, FAM66C, CSK, UBE2O, SNRPD1, CATSPER4, EFHD1, ZNF419, TGFB2, RAF1, TATDN3, MALL, SEMA3A, UBE2E1, TDRD7, FANCI, TALDO1, USPL1, ZNF555, HYCC2, ALOXE3, CHAC2, BACE2, CYRIB, RSBN1L,
ZNF611, UBXN2B, USP32, CNPY3, AXIN1, ELOVL2, SIRT3, DYNLT5, CIB2, LIN54, COA3, CENPA, C1QL4, GRPR, UBL7, HACD1, DEPDC5, FOXD2, CEBPB, DAGLA, ZFYVE19, YKT6, UFL1, ALPL, TNR,
SLC35G2, BEND3, MRPL39, SH3GLB1, LACTB2, PALM2AKAP2, TEF, GEM, ADSL, NRIP2, SLC16A9, SLC5A10, LMTK2, NIPAL3, ZFC3H1, CD55, BOLA3-DT, H3P6, MARVELD2, ATAD1, QSER1, RASGRP1, CCDC69, NECAP2, RSPH3,
ZBTB8A, APOBEC3C, NLE1, PRKCG, CATSPERD, ZBTB33, SPATS2, ANKRD63, TMEM106C, KCNJ11, IER3IP1, NTRK1, WDR41, GULP1, SECISBP2L, BOLL, THOC2, SNX13, RARS1, ZNF341, ARF4, NDST3, SAAL1, SRP9, RUNX1T1,
NSUN6, SGTA, SRSF3, ALKBH2, POLR2J3, CEP20, KIAA1328, ABHD5, MRFAP1L1, RNF141, WRNIP1, ELMO2, ACCS, FIBP, GNPDA2, TPGS2, DENND2C, DNM1, WDFY3-AS2, SDHAP3, MAPK14, OAF, GTPBP10, FTO, MMP19,
BMPER, CXCL2, DTWD2, PSD3, NUP43, INTS9, INPP5E, TIPRL, VPS45, MZT2B, SPG11, SRRM3, RPP40, RNF217-AS1, CPSF1, TIPARP-AS1, MPP2, COMMD2, CPT2, RPL38, GATA6, ATP6V1G2, MOB1B, METTL5, RERG,
TMF1, ZNF268, TM7SF3, CATSPERT, SLC39A1, TMEM221, FAM43A, TAB1, CAMLG, CILK1, PCCB, ZNF221, RBM45, RBM17, ABCA3, PTGS2, NPY1R, KIFBP, PARP3, TSFM, FOXA3, LIN7B, SGF29, PEG10, SLC7A6OS,
LAMTOR1, GRAMD1C, RETREG2, PPP1R3D, ATG16L2, DOC2GP, P4HTM, PDRG1, CTR9, SGSM3, PHLDA1, H2BC15, INO80D, DMAC2, CCBE1, CPLANE2, GPHA2, RANGAP1, RBBP6, ILK, EXOSC6, SCARA5, CUX1, NLK, PCDHA4,
ZSCAN12, UBFD1, NUDT21, FOXN2, CLDN1, SGCD, METTL2A, RPL7L1, TIGD7, GOLIM4, MAP3K6, MIR3939, ZNF593, IL12A, PCDHB11, NUP160, ADD2, F2R, FAM111A, CDK20, POP1, SEMA3G, FBXL9P, ABCA15P, DPP8,
ZNF184, SRSF9, AMDHD1, FAM167B, CHCHD5, SLC35B1, FGFR1, STX16-NPEPL1, CARS2, MAPT, TMOD4, SMAD3, LAMTOR2, RAB2B, PPP4C, PEBP1, TLL2, GALNT18, FBXO43, MKKS, GCHFR, CATSPERG, CREB3, RPS20, ZCCHC9,
RSPO3, SVIL, INHBE, TUBBP5, SSRP1, MYO1D, CXCL1, BECN1, FAM3C, WBP2, LPAR1, IER2, TEN1, ANO3, SNRNP40, TLE3, NR2C1, TMCO6, MAT2A, ULK3, GTF2F1, PDS5A, GNAS-AS1, CRACR2A, MRPL19,
CARD8-AS1, ANKRD31, CERCAM, GLUD2, WFDC10A, OVCA2, HS3ST3B1, IFIT3, ACAD8, ASAP3, CCNYL1, ZNF502, NOL11, CDH11, RRAGA, ANKS6, FADS2, SLC38A4, SLC66A1, ARHGDIA, PINX1, SSR3, FIBIN, VPS13D, EPDR1,
NSG2, DUSP11, EIF1B-AS1, GNAS, DMAP1, ZNF425, CNNM1, DHX34, WSCD2, INTS1, MTERF1, TMEM179B, FAM50B, CBLN2, EMC9, OXR1, FBXO46, ZBTB39, TTC33, PDLIM1, NBL1, ZNF211, KAT2B, PCP4, NTAN1,
MIR4521, RANBP9, GPKOW, BCRP2, PTPRU, CLUL1, SLC29A3, GDF15, HACL1, PIR, CCDC148, RHOT2, HYAL3, RAB21, C1QBP, CCZ1, BMPR1B, SLC25A37, CD82, BATF2, MED4, SNHG20, KCNF1, ACTR6, PMPCB,
CPNE3, TRA2B, PSMB4, TAF12, PCDHB5, DUSP12, RUFY4, HIBCH, AP4B1, CDC42SE1, NOTUM, EID2B, KLHL27, MAP4K5, SEC31A, APBA3, ESPL1, ERP29, ZNF627, ZFP64, EIF3G, THUMPD1, ZDHHC5, ZNF354B, API5,
FAM133B, STX8, CCPG1, TPH2, CT62, ATP5ME, COPS8, RAB14, FEN1, KRR1, USP15, SPRY4, GPATCH2, SGCZ, RGMB, UBA6, GPRIN1, DIP2B, MRPL12, GPR160, HNRNPUL1, RAB1A, RASGEF1C, SFI1, PXDNL,
CAPN1, EPB41L2, ERMN, ZNF433, FBXO7, MIR1281, NAT10, COL21A1, NUS1, STIP1, TRIM3, BAG1, PRKAA1, HINT1, GLIPR1L2, CAB39L, OGFOD1, HIVEP3, PRSS30P, AANAT, SSNA1, SRSF4

Experiment (factor, cell type, genome): CTCF FIBROBLASTOFSKINOFABDOMEN HG19
